# Diamond-Blackfan anemia 3

Organism: Danio rerio
Source: Alliance of Genome Resources disease annotations
Evidence codes: IEA electronic annotation

A Diamond-Blackfan anemia that has material basis in heterozygous mutation in the RPS24 gene on chromosome 10q22.3.

Associated genes (1):
- rps24 (ribosomal protein S24): implicated via orthology, IEA based on RPS24 (Hsa)

Identifier: DOID:0111887
Synonyms: DBA3; RPS24-RELATED CONDITION; RPS24-related Diamond-Blackfan anemia
Parent terms: is a autosomal dominant disease; is a Diamond-Blackfan anemia
